Relations of Homo sapiens UTP14A in curated interaction databases, through Pathway Commons

UTP14A interacts with A2M (IntAct) [PMID 32814053]; AATF (BioGRID) [PMID 31363146]; ACIN1 (BioGRID) [PMID 22939629]; AKTIP (IntAct/BioGRID/HPRD) [PMID 16169070]; ANLN (BioGRID) [PMID 31586073]; APEX1 (BioGRID) [PMID 34079125]; APLP1 (BIND/IntAct/BioGRID/HPRD) [PMID 15383276, 16169070]; APLP2 (IntAct) [PMID 32814053]; APP (IntAct/BioGRID) [PMID 21244100, 32814053]; ARIH2 (IntAct/BioGRID/HPRD) [PMID 16169070]; ARL4D (BioGRID) [PMID 35844135]; ATXN10 (IntAct) [PMID 32814053]; AXIN1 (IntAct/BioGRID/HPRD) [PMID 16169070]; BICD2 (BioGRID) [PMID 34133714]; BIRC3 (BioGRID) [PMID 30948266]; BLMH (IntAct) [PMID 32814053]; BRD3 (BioGRID) [PMID 30554943]; BRD4 (BioGRID) [PMID 30554943]; BTN2A1 (HPRD) [PMID 16189514]; BUD31 (BioGRID) [PMID 22939629]; BYSL (BioGRID) [PMID 26186194, 35271311]; CAMK2A (IntAct) [PMID 32814053]; CASP8 (IntAct) [PMID 34591642]; CBX3 (BioGRID) [PMID 34079125]; CCDC106 (IntAct/BioGRID/HPRD) [PMID 16169070].
UTP14A interacts with CCDC85B (IntAct/BioGRID/HPRD) [PMID 16189514]; CCNF (BioGRID) [PMID 33729478]; CDC5L (BioGRID) [PMID 22939629]; CEP70 (IntAct/BioGRID/HPRD) [PMID 16189514, 31515488]; CFTR (IntAct) [PMID 36012204]; CHCHD1 (BioGRID) [PMID 32877691]; CHD3 (BioGRID) [PMID 28977666]; CHD4 (BioGRID) [PMID 28977666]; CHMP4C (BioGRID) [PMID 31586073]; CIT (BioGRID) [PMID 31586073]; COX8A (BioGRID) [PMID 34079125]; CPE (IntAct/BioGRID/HPRD) [PMID 16169070]; CSNK1D (IntAct) [PMID 32814053]; CSNK2A1 (IntAct/BioGRID) [PMID 22113938]; CSNK2B (IntAct/BioGRID) [PMID 21900206]; CTNNB1 (BioGRID) [PMID 27684187]; DCAF13 (BioGRID) [PMID 26344197, 29499938]; DCP2 (BioGRID) [PMID 33961781]; DCPS (BioGRID) [PMID 29478914]; DDX18 (BioGRID) [PMID 26344197]; DDX23 (BioGRID) [PMID 34079125]; DDX27 (BioGRID) [PMID 26344197]; DDX56 (BioGRID) [PMID 26344197]; DEK (BioGRID) [PMID 22939629]; DHX37 (BioGRID) [PMID 33961781, 35271311].
UTP14A interacts with DHX40 (BioGRID) [PMID 34079125]; DHX9 (BioGRID) [PMID 22939629]; DIMT1 (BioGRID) [PMID 35271311]; DKC1 (BioGRID) [PMID 26344197]; DLEU1 (IntAct/BioGRID/HPRD) [PMID 16169070]; DNAJB6 (BioGRID) [PMID 33957083]; DNAJC9 (BioGRID) [PMID 33957083]; DYNC1I1 (IntAct) [PMID 32814053]; E2F4 (BioGRID) [PMID 35253629]; EED (BioGRID) [PMID 24457600]; EFTUD2 (BioGRID) [PMID 28515276]; EIF2B2 (BioGRID) [PMID 33961781]; EIF4A3 (BioGRID) [PMID 29395067]; ERLEC1 (BioGRID) [PMID 33961781]; ESR1 (IntAct/BioGRID) [PMID 21182203, 31527615]; ESR2 (BioGRID) [PMID 29509190]; EXOSC10 (BioGRID) [PMID 26344197, 29395067]; EXOSC8 (BioGRID) [PMID 34133714]; FANCD2 (BioGRID) [PMID 31180492]; FBL (IntAct/BioGRID) [PMID 29568061, 34079125]; FBXW11 (BioGRID) [PMID 25515538]; FBXW7 (BioGRID) [PMID 30343112]; FGFBP1 (BioGRID) [PMID 33961781]; FOXA1 (BioGRID) [PMID 27926873]; FOXQ1 (IntAct/BioGRID) [PMID 25609649].
UTP14A interacts with FTSJ3 (BioGRID) [PMID 22939629, 26344197]; GADD45G (BIND/IntAct/BioGRID/HPRD) [PMID 15383276, 21900206]; GLDC (BioGRID) [PMID 34244482]; GTPBP4 (BioGRID) [PMID 26344197]; H2BC10 (BioGRID) [PMID 34079125]; H2BC4 (BioGRID) [PMID 34079125]; H2BC6 (BioGRID) [PMID 34079125]; H2BC7 (BioGRID) [PMID 34079125]; H2BC8 (BioGRID) [PMID 34079125]; HDAC11 (IntAct/BioGRID) [PMID 23752268]; HNRNPC (BioGRID) [PMID 22939629]; HNRNPH3 (IntAct/BioGRID/HPRD) [PMID 16169070]; HNRNPU (BioGRID) [PMID 22939629]; HOOK1 (BioGRID) [PMID 34133714]; HOOK2 (IntAct/BioGRID/HPRD) [PMID 16189514, 31515488]; HP1BP3 (BioGRID) [PMID 22939629]; HTT (BIND/IntAct/BioGRID/HPRD) [PMID 15383276, 32814053]; IFI16 (IntAct/BioGRID) [PMID 25665578, 25693804]; ILF3 (BioGRID) [PMID 29395067]; JPH3 (IntAct) [PMID 32814053]; JUN (IntAct) [PMID 25609649]; KIF14 (BioGRID) [PMID 31586073]; KIF23 (BioGRID) [PMID 31586073]; KLF16 (IntAct/BioGRID) [PMID 35140242]; KLHL20 (BioGRID) [PMID 33961781].
UTP14A interacts with KRT31 (BioGRID) [PMID 34133714]; LAMTOR5 (IntAct/BioGRID/HPRD) [PMID 16169070]; LDOC1 (IntAct/BioGRID/HPRD) [PMID 16189514, 31515488]; LMO1 (IntAct/BioGRID) [PMID 32296183]; LSM3 (IntAct/BioGRID/HPRD) [PMID 16169070]; MAD2L2 (BioGRID) [PMID 30154076]; MAPKAPK2 (BioGRID) [PMID 33961781]; MAPRE1 (BioGRID) [PMID 35271311]; MATR3 (BioGRID) [PMID 22939629]; MAX (BIND) [PMID 12808131]; MIF (BioGRID) [PMID 35271311]; MKI67 (IntAct/BioGRID) [PMID 26949251]; MNDA (IntAct/BioGRID) [PMID 25665578]; MPHOSPH10 (BioGRID) [PMID 26344197]; MYC (BioGRID) [PMID 29467282, 30343112, 30415952, 35013218, 36424410]; MYCN (BioGRID) [PMID 35013218]; NAA40 (BioGRID) [PMID 33916271]; NCBP3 (IntAct) [PMID 32960270]; NCSTN (BioGRID) [PMID 22939629]; NFIA (BioGRID) [PMID 22939629]; NIFK (BioGRID) [PMID 34079125]; NIN (BioGRID) [PMID 34133714]; NINL (IntAct/BioGRID) [PMID 16189514]; NOLC1 (BioGRID) [PMID 22939629]; NOP14 (BioGRID) [PMID 35271311].
UTP14A interacts with NOP2 (BioGRID) [PMID 26344197]; NOP56 (BioGRID) [PMID 22939629, 26344197, 34079125]; NOP58 (BioGRID) [PMID 22939629, 26344197]; NPM1 (BioGRID) [PMID 33961781]; NR2C2 (BioGRID) [PMID 30463901]; NUP50 (BioGRID) [PMID 34079125]; NXF1 (BioGRID) [PMID 29395067]; OBSL1 (BioGRID) [PMID 24711643]; P4HA2 (IntAct/BioGRID) [PMID 28514442]; PARN (BioGRID) [PMID 29395067, 35271311]; PARP1 (BioGRID) [PMID 34079125]; PDCD5 (IntAct/BioGRID/HPRD) [PMID 16169070]; PDZK1IP1 (IntAct/BioGRID/HPRD) [PMID 16169070]; PES1 (BioGRID) [PMID 26344197, 35271311]; PHF10 (IntAct/BioGRID/HPRD) [PMID 16169070]; PHGDH (BioGRID) [PMID 22939629]; PLEKHA4 (BioGRID) [PMID 31091453]; PNO1 (IntAct/BioGRID) [PMID 26186194, 28514442, 33961781]; POLR1E (BioGRID) [PMID 34079125]; POLR1G (BioGRID) [PMID 34079125]; PPARG (BioGRID) [PMID 30699358]; PPP1R16B (BioGRID) [PMID 33961781]; PRKCZ (IntAct/BioGRID) [PMID 21900206]; PRPF19 (BioGRID) [PMID 22939629]; PRPF40A (BioGRID) [PMID 22939629].
UTP14A interacts with PSG1 (IntAct/BioGRID/HPRD) [PMID 16169070]; PTEN (IntAct/BioGRID/HPRD) [PMID 16169070]; PTPRS (IntAct/BioGRID/HPRD) [PMID 16169070]; PUM3 (BioGRID) [PMID 26344197]; PYHIN1 (BioGRID) [PMID 28077445]; RABIF (IntAct/BioGRID/HPRD) [PMID 16169070]; RAC1 (IntAct) [PMID 32814053]; RARA (BioGRID) [PMID 33961781]; RBM25 (BioGRID) [PMID 22939629]; RBM39 (BioGRID) [PMID 22939629, 28302793]; RBM4B (BioGRID) [PMID 33961781]; RC3H2 (BioGRID) [PMID 30209976]; RECQL4 (BioGRID) [PMID 29229926]; RGS1 (IntAct/BioGRID/HPRD) [PMID 16169070]; RHOH (IntAct/BioGRID/HPRD) [PMID 16169070]; RNF10 (IntAct/BioGRID/HPRD) [PMID 16169070]; RPA2 (IntAct/BioGRID/HPRD) [PMID 16169070]; RPAP2 (BioGRID) [PMID 35271311]; RPF2 (BioGRID) [PMID 26344197]; RPL13 (BioGRID) [PMID 33961781]; RPL31 (BioGRID) [PMID 34079125]; RPL7A (BioGRID) [PMID 33961781]; RPS11 (BioGRID) [PMID 35271311]; RPS16 (BioGRID) [PMID 35271311]; RPS24 (BioGRID) [PMID 34079125].
UTP14A interacts with RPS6 (BioGRID) [PMID 34079125]; RPS8 (BioGRID) [PMID 33961781]; RRP1B (IntAct) [PMID 20926688]; RSRC1 (IntAct/BioGRID/HPRD) [PMID 16169070]; S100A9 (BioGRID) [PMID 22939629]; S100B (BioGRID) [PMID 33961781]; SAFB (BioGRID) [PMID 22939629]; SAT1 (IntAct/BioGRID/HPRD) [PMID 16169070]; SEPTIN2 (BioGRID) [PMID 22939629]; SEPTIN7 (BioGRID) [PMID 22939629]; SF3A1 (BioGRID) [PMID 22939629]; SF3B3 (BioGRID) [PMID 22939629]; SF3B6 (BioGRID) [PMID 22939629]; SFPQ (BioGRID) [PMID 22939629]; SIRT7 (BioGRID) [PMID 22586326]; SKA3 (BioGRID) [PMID 33106477]; SLFN11 (BioGRID) [PMID 33536335]; SLX9 (BioGRID) [PMID 34780483, 35271311]; SMC5 (IntAct) [PMID 36373674]; SMYD1 (IntAct/BioGRID) [PMID 23455924, 32296183]; SNIP1 (BioGRID) [PMID 30404004]; SNRNP48 (BioGRID) [PMID 34133714]; SNU13 (BioGRID) [PMID 22939629]; SOX2 (IntAct/BioGRID) [PMID 23667531]; SRRM2 (BioGRID) [PMID 22939629].
UTP14A interacts with SRSF1 (BioGRID) [PMID 22939629]; SRSF10 (BioGRID) [PMID 22939629]; SRSF11 (BioGRID) [PMID 22939629]; SRSF3 (BioGRID) [PMID 22939629]; SRSF5 (BioGRID) [PMID 22939629]; SSR1 (IntAct/BioGRID/HPRD) [PMID 16169070]; STAU1 (BioGRID) [PMID 36232890]; TAF1 (BIND) [PMID 12808131]; TERF1 (IntAct/BioGRID/HPRD) [PMID 16169070]; TERF2IP (BioGRID) [PMID 34079125]; TFIP11 (BioGRID) [PMID 34133714]; TINAGL1 (IntAct/BioGRID/HPRD) [PMID 16169070]; TIPARP (BioGRID) [PMID 35439318]; TP53 (BioGRID) [PMID 21078665]; TP53BP2 (IntAct/BioGRID/HPRD) [PMID 16169070]; TRDMT1 (IntAct/BioGRID/HPRD) [PMID 16169070]; TRIM37 (BioGRID) [PMID 32908313]; TRIM67 (BioGRID) [PMID 36215168]; TRMT6 (BioGRID) [PMID 26344197]; TSR1 (BioGRID) [PMID 35271311]; TXLNB (IntAct/BioGRID) [PMID 32296183]; USO1 (BioGRID) [PMID 34133714]; USP14 (BioGRID) [PMID 30425250]; USP36 (BioGRID) [PMID 30343112]; UTP14C (BioGRID) [PMID 33961781].
UTP14A interacts with VDAC2 (BioGRID) [PMID 22939629]; VIM (BIND/IntAct/BioGRID/HPRD) [PMID 15383276]; WDR18 (BioGRID) [PMID 22939629]; WDR33 (IntAct/BioGRID/HPRD) [PMID 16169070]; XPO1 (BioGRID) [PMID 26673895]; XRCC6 (BioGRID) [PMID 30585729]; ZNF24 (IntAct/BioGRID/HPRD) [PMID 16169070]; ZNF330 (BioGRID) [PMID 34079125]; ZRANB1 (BioGRID) [PMID 35944360].